Set: PMC10520536__GA1
Species: Homo sapiens
Database: Harmonizome dataset PFOCR Pathway Figure Associations 2024
Description: Neuroepithelial cell-transforming 1 promotes cardiac fibrosis via the Wnt/Beta-catenin signaling pathway (Pathway Figure Optical Character Recognition, )
Study: PMC10520536
Link: https://pfocr.wikipathways.org/figures/PMC10520536__GA1.html
Set type: pathway
Association: protein-pathway associations extracted from figures in published literature
Measurement: association by literature curation

Genes (7):
- GSK3B (glycogen synthase kinase 3 beta)
- CTNNB1 (catenin beta 1)
- SMAD3 (SMAD family member 3)
- COL1A1 (collagen type I alpha 1 chain)
- APC (APC regulator of Wnt signaling pathway)
- NET1 (neuroepithelial cell transforming 1)
- SMAD2 (SMAD family member 2)
